Organism: Rattus norvegicus
Source: Gene Ontology annotations
Aspect: cellular component
Evidence codes: IBA biological aspect of ancestor; IDA direct assay; IEA electronic annotation; ISO sequence orthology; ISS sequence or structural similarity

Genes annotated directly (27):
- Abca7 (ATP binding cassette subfamily A member 7): located in, ISS (existence overlaps phagocytosis); IEA; ISO
- Aif1 (allograft inflammatory factor 1): colocalizes with, ISS; IBA | located in, IEA; ISO
- Aif1l (allograft inflammatory factor 1-like): colocalizes with, IBA | located in, IEA
- Akt2 (AKT serine/threonine kinase 2): located in, ISS; ISO
- Arhgef2 (Rho/Rac guanine nucleotide exchange factor 2): is active in, IBA | located in, ISS; ISO
- Arpc2 (actin related protein 2/3 complex, subunit 2): located in, IDA PMID:17224451
- Cdc37 (cell division cycle 37, HSP90 cochaperone): located in, IDA PMID:16335536
- Clasp2 (cytoplasmic linker associated protein 2): located in, IDA PMID:22992739; ISS; IEA; ISO
- Dnm2 (dynamin 2): located in, IDA PMID:9725914
- Egfr (epidermal growth factor receptor): is active in, ISO
- Eps8 (EGFR pathway substrate 8, signaling adaptor): is active in, IBA | located in, ISS; IEA; ISO
- Fgr (FGR proto-oncogene, Src family tyrosine kinase): colocalizes with, ISS | located in, IEA; ISO
- Inpp5j (inositol polyphosphate-5-phosphatase J): located in, IDA PMID:10593988
- Itga5 (integrin subunit alpha 5): colocalizes with, IEA | located in, ISO
- Jcad (junctional cadherin 5 associated): is active in, IBA | located in, ISO
- Myo1c (myosin 1C): located in, IDA PMID:22918957; IEA
- Myo6 (myosin VI): located in, IDA PMID:9852149; IEA
- Pdxp (pyridoxal phosphatase): colocalizes with, ISS | located in, IEA; ISO
- Plcg1 (phospholipase C, gamma 1): is active in, IBA; ISO
- Plcg2 (phospholipase C, gamma 2): is active in, IBA; ISO
- Plekho1 (pleckstrin homology domain containing O1): is active in, IBA | located in, ISO
- Psd (pleckstrin and Sec7 domain containing): is active in, IBA | located in, ISS; IEA; ISO
- Ptprz1 (protein tyrosine phosphatase, receptor type Z1): located in, IDA PMID:11381105
- Sh3yl1 (SH3 and SYLF domain containing 1): is active in, IBA | located in, ISO
- Synj2 (synaptojanin 2): located in, IDA PMID:11498538; ISO
- Tiam1 (TIAM Rac1 associated GEF 1): located in, IDA PMID:12446731
- Trpv4 (transient receptor potential cation channel, subfamily V, member 4): located in, IDA PMID:20657843

Genes annotated directly: located in, ISO (17):
- Adam17 (ADAM metallopeptidase domain 17)
- C2cd5 (C2 calcium-dependent domain containing 5)
- Dlc1 (DLC1 Rho GTPase activating protein)
- Eef1a1 (eukaryotic translation elongation factor 1 alpha 1)
- Eps8l2 (EPS8 signaling adaptor L2)
- Kank1 (KN motif and ankyrin repeat domains 1)
- Nme1 (NME/NM23 nucleoside diphosphate kinase 1)
- Pip5k1a (phosphatidylinositol-4-phosphate 5-kinase, type 1, alpha)
- Rac1 (Rac family small GTPase 1)
- Rhoa (ras homolog family member A)
- Rps3 (ribosomal protein S3)
- Sntg1 (syntrophin, gamma 1)
- Src (SRC proto-oncogene, non-receptor tyrosine kinase)
- Tirap (TIR domain containing adaptor protein)
- Tpm1 (tropomyosin 1)
- Twf1 (twinfilin actin-binding protein 1)
- Wwc1 (WW and C2 domain containing 1)

Genes annotated directly: located in, IEA (17):
- Cfl1 (cofilin 1)
- Cib1 (calcium and integrin binding 1)
- Epha2 (Eph receptor A2)
- Erbb2 (erb-b2 receptor tyrosine kinase 2)
- Ezr (ezrin)
- Mtmr6 (myotubularin related protein 6)
- Mtmr9 (myotubularin related protein 9)
- Pacsin2 (protein kinase C and casein kinase substrate in neurons 2)
- Pak1 (p21 (RAC1) activated kinase 1)
- Pde9a (phosphodiesterase 9A)
- Pip5k1c (phosphatidylinositol-4-phosphate 5-kinase type 1 gamma)
- Rasgrp2 (RAS guanyl releasing protein 2)
- Rps3l1 (ribosomal protein S3 like 1)
- Spry2 (sprouty RTK signaling antagonist 2)
- Tesc (tescalcin)
- Tescl (tescalcin-like)
- Them4 (thioesterase superfamily member 4)

Genes annotated directly: located in, ISS; IEA; ISO (6):
- Apc (APC regulator of WNT signaling pathway)
- Fam107a (family with sequence similarity 107, member A)
- Macf1 (microtubule-actin crosslinking factor 1)
- Pacsin1 (protein kinase C and casein kinase substrate in neurons 1)
- Pdpn (podoplanin)
- Ppp1r9b (protein phosphatase 1, regulatory subunit 9B)

Genes annotated directly: located in, IEA; ISO (17):
Mtss2, Appl2, Kcnn4, Rig1, Diaph1, Arf4, Bmx, Spata13, Sh3bgrl3, Plek, Plekha1, Itgb3, Itgav, Hip1r, Inpp5k, Ptprj, Itgb1

Genes annotated directly: is active in, IBA | located in, IEA; ISO (6):
- Psd3 (pleckstrin and Sec7 domain containing 3)
- Psd2 (pleckstrin and Sec7 domain containing 2)
- Pla2g4f (phospholipase A2, group IVF)
- Psd4 (pleckstrin and Sec7 domain containing 4)
- Epb41l5
- Eps8l1 (EPS8 signaling adaptor L1)

Shown not to apply (1):
- Rab34 (RAB34, member RAS oncogene family): located in, ISO

GO term: ruffle membrane
The portion of the plasma membrane surrounding a ruffle.
Identifier: GO:0032587
Parent terms: is a cell projection membrane; is a leading edge membrane; part of ruffle
